GO term: cardiac muscle cell apoptotic process
Species: Macaca mulatta
Database: Gene Ontology annotations
Description: A form of programmed cell death induced by external or internal signals that trigger the activity of proteolytic caspases, whose actions dismantle a cardiac muscle cell and result in its death. Cardiac muscle cells are striated muscle cells that are responsible for heart contraction.
Identifier: GO:0010659
Parent terms: is a striated muscle cell apoptotic process
Aspect: biological process
Evidence codes: IEA electronic annotation

Genes annotated directly (2):
- NOL3 (nucleolar protein 3): involved in, IEA
- CTF1 (cardiotrophin 1): involved in, IEA
